# tumor necrosis factor receptor binding

Organism: Canis lupus familiaris
Source: Gene Ontology annotations
Aspect: molecular function
Evidence codes: IBA biological aspect of ancestor; IEA electronic annotation

Binding to a tumor necrosis factor receptor.

Genes annotated directly (1):
- TRAF2 (TNF receptor associated factor 2): enables, IEA; IBA

Genes annotated directly: enables, IEA (24):
- A0A8I3NB07
- CD40LG (CD40 ligand)
- CD70 (CD70 molecule)
- EDA (ectodysplasin A)
- FASLG (Fas ligand)
- LTA (lymphotoxin alpha)
- LTB (lymphotoxin beta)
- SIVA1 (SIVA1 apoptosis inducing factor)
- TNF (tumor necrosis factor)
- TNFSF10 (TNF superfamily member 10)
- TNFSF11 (TNF superfamily member 11)
- TNFSF12 (tumor necrosis factor (ligand) superfamily, member 12)
- TNFSF13 (TNF superfamily member 13)
- TNFSF13B (TNF superfamily member 13b)
- TNFSF14 (TNF superfamily member 14)
- TNFSF15 (TNF superfamily member 15)
- TNFSF18 (TNF superfamily member 18)
- TNFSF4 (TNF superfamily member 4)
- TNFSF8 (TNF superfamily member 8)
- TRAF3 (TNF receptor associated factor 3)
- TRAF4 (TNF receptor associated factor 4)
- TRAF5 (TNF receptor associated factor 5)
- TRAF6 (TNF receptor associated factor 6)
- TRIM37 (tripartite motif containing 37)

Identifier: GO:0005164
Synonyms: TNF receptor binding
Parent terms: is a tumor necrosis factor receptor superfamily binding
